# lysosomal lumen acidification

Organism: Aspergillus nidulans FGSC A4
Source: Gene Ontology annotations
Aspect: biological process
Evidence codes: IBA biological aspect of ancestor

Any process that reduces the pH of the lysosomal lumen, corresponding to an increase in hydrogen ion concentration.

Shown not to apply (1):
- ANIA_01211 (H(+)-transporting V1 sector ATPase subunit H): involved in, IBA

Identifier: GO:0007042
Synonyms: lysosome pH reduction
Parent terms: is a vacuolar acidification
